PMC6103457 F1
Homo sapiens, Enrichr library PFOCR Pathways 2023

Study: PMC6103457
Set type: genes read from a pathway figure of a published paper
Resource: https://pfocr.wikipathways.org/

Genes (14):
IFT122, IFT140, IFT172, IFT20, IFT22, IFT27, IFT43, IFT46, IFT52, IFT57, IFT74, IFT80, IFT81, IFT88
